Organism: Homo sapiens
Source: Enrichr library Rummagene signatures
Set type: gene sets mined from supplementary tables of open-access papers
Resource: https://rummagene.com/

Labelled down (66):
ARHGEF9, B3GNT7, BHLHE40, CABIN1, CALM1, CAMK1D, CCDC92, CCR9, CHAD, CNNM3, COLEC12, COQ8A, CTCF, CXCR3, CYFIP2, DHCR7, DHRS3, DNAH10, DPF3, ESYT1, FAM168B, FAM43A, GABPB2, GOT2, GPR157,
IL16, IL2RB, ITPKB, KCNG1, KIF21B, LDOC1, MAGED1, MAP3K14, MAP4K1, MAP7, MEGF6, MGAT5, NUMA1, OLFM1, PACSIN1, PDGFB, PITPNC1, PRKDC, PRPF8, PRR12, PRXL2B, RFTN1, RNF44, RPA1, RPS6KA2,
SIN3A, SKI, SMARCC1, SPIB, SPTAN1, THRA, TLE1, TNFRSF9, TOB2, TP53INP2, TTC22, UBAP2, UBQLN4, UBTF, ZFP64, ZNF398

Set: PMC7823074-ciaa751 Suppl Supplementary Table 3.xlsx-Down-reg In TB-only-Ensembl ID
Study: PMC7823074
